microRNA set: KITLG
Species: Homo sapiens
Database: miEAA, miRTarBase mature

microRNAs (19):
hsa-miR-320a-3p, hsa-miR-576-5p, hsa-miR-583, hsa-miR-3121-3p, hsa-miR-4799-5p, hsa-miR-29b-2-5p, hsa-miR-3661, hsa-miR-3684, hsa-miR-19a-3p, hsa-miR-19b-3p, hsa-miR-518a-5p, hsa-miR-527, hsa-miR-16-1-3p, hsa-miR-185-5p, hsa-miR-222-3p, hsa-miR-4263, hsa-miR-29b-1-5p, hsa-miR-631, hsa-miR-222-5p
